ZNF10 (zinc finger protein 10)
Homo sapiens, ChEA3 tissue library, hematopoietic

Content: genes co-expressed with the factor in samples of this tissue

Co-expressed genes (300):
FNDC3CP FBXL13 GIMAP3P CYP2G1P RP11-258C19.4 FTCDNL1 RP11-322E11.1 EIF4A2P4 ZNF484 AC006028.11 CLCF1 CTD-2510F5.6 ZNF542P RP11-986E7.2 VWA8 ULBP2 PRMT5 RP11-403P14.1 EEF1A1P41 UPF3AP2 AC006116.27 BPIFB4 RPL26P37 RP11-448N11.1 RFK
RP11-38O14.6 HINT1P1 PEBP4 RPS7P8 KDF1 MAGEA9 ZNF19 RP11-259F16.3 REEP3 RPL5P26 RPL9P5 RP11-420J11.1 CYYR1 RP11-133K1.1 ATP1B1 LEAP2 STK38L PCNPP1 RP11-465N4.2 TOB2 RBP5 GNRHR2P1 TIRAP RPL35AP21 NPM1P30
RPL7AP14 CTB-102L5.4 RP11-62H7.2 ETV3 CHRNA2 RP11-538P18.1 TM9SF2 TEX22 TMEM167B RPL12P32 SCEL RP11-34E5.4 RP11-290L7.5 RPL17P44 NBPF17P AC073264.10 LDHBP2 AC026954.6 CYCSP45 RP1-72A23.3 RP4-798A17.5 LRRC37A17P CYCSP5 B3GALT6 RPL12P39
SLC25A44 RP11-558O12.1 ALDH1A1 GAPDHP59 NDRG3 SEPSECS ADAM18 RPL23AP36 RP11-676M6.1 HTR7P1 SYT10 RBM8B RP11-74C1.2 TPT1P6 NUDT18 MYRFL EIF4A2P2 VPS26BP1 RP11-973N13.2 RP4-575N6.2 ZNF852 NANOGP9 ZC2HC1C BAG5 ZNF540
MAL PROC RPL5P22 NANOGP7 RP11-165N19.2 RPL32P34 CTD-2194F4.2 ZNF546 MYCBP2 RPL12P35 OR6C72P AC010677.5 MTND4LP19 NPM1P21 RP11-122G18.7 RPS15AP11 RP11-1012A1.7 TSHZ2 RP11-807E13.3 CCDC83 ZNF462 HBP1 RPL34P26 SERTAD2 PCNP
AMD1 RP11-28B23.1 RP11-157G21.2 ADIPOR2 RP11-288E14.2 BBS1 C12orf71 SHTN1 RPL3P10 SLC6A4 SUSD6 RP11-277E18.2 RP11-120J4.1 MTND1P9 PIGR THNSL2 AC013474.4 CCDC163 PTK6 RP11-73E17.3 BEX4 RPL12P12 CYCSP24 BRCC3 RBM8A
TSPYL1 RALBP1 RPL27AP5 AC006539.2 BMP8A SLC27A1 SPMIP2 SPAAR RP11-712L6.8 SLU7 DNM3 EEF1A1P29 TMEM86A NPHS1 EXOSC5 RPL5P3 RP11-864G5.1 RP5-1009N12.1 RPL26P35 FAM111A BPIFB5P NMNAT1 IFT56 PIAS2 FDXACB1
RP11-701I24.1 NPM1P42 SNRPGP18 AGA NDN SRRM1P3 MTMR2 RPL7AP30 AC092155.1 ATF4P4 LIAS NUTM2D NUDT16L1 RP5-1099D15.1 HLA-DRB7 MRPL49P1 FBF1 MTND5P21 MTCO3P24 EEF1A1P38 SHROOM4 TRMT112 CD300LD SC22CB-1E7.1 RPL18AP15
CTNNA3 EIF1P7 PODN RPS3AP26 RP11-170M17.2 TBL1X FAUP1 PLA2G4C RPL7P42 ANP32BP1 RP11-8P13.1 AC093642.5 R3HDM2 RPL5P29 MLLT3 FZD10 LDAH RP11-597D13.7 EEF1A1P11 RP11-215C7.3 EEF1B2P7 ZNF33BP1 EPHX2 RP11-574K11.31 RPL7AP4
FNBP1P1 NDE1P2 RP4-633I8.3 RSPO1 LPAR3 APPL2 RPL34P27 KCNJ14 RPS7P1 RPL4P5 COPS5 CTRC RP11-183G22.1 THAP7 RAET1G MYH10 RP11-118H4.1 RP3-425C14.6 ECHS1 ZNF674 ANKRD62 RP11-402L5.2 AC022210.2 CCDC28A-AS1 AC002075.4
GTPBP8 RP11-592N21.1 LRRC75A KRT42P LAMTOR5 ANTKMT PSMA6P2 PMF1 TAT LRRC74BNL RP11-727A23.1 NCOA1 RPL7AP6 DNAJB13 RP11-438N5.2 RP1-278E11.3 RPS3AP5 RP11-927P21.7 AGBL3 RP11-353H3.1 RP11-337C18.4 TIMM23B FAM30C USP8 ITGB8
CTD-2192J16.15 RP1-140J1.4 MLXIPL RP11-397A15.4 TMEM44 RPS18P12 EIF1AXP1 EFCAB14 RPL7AP34 KRTDAP USP49 BET1 RPS2P28 CYP21A1P RP11-301M17.1 MOGAT3 DOCK5 RAB30 DDX18P5 AL356289.1 TMEM229B SLC35E4 NUDT6 LRRC56 RPL12P17
